Disease: hypothyroidism
Species: Mus musculus
Database: Alliance of Genome Resources disease annotations
Description: A thyroid gland disease which involves an underproduction of thyroid hormone.
Identifier: DOID:1459
Synonyms: hypothyroidisms; thyroid deficiency; thyroid insufficiency; Thyroid-Stimulating Hormone Deficiencies; Thyroid Stimulating Hormone Deficiency; TSH Deficiencies
Parent terms: is a syndrome; is a thyroid gland disease
Child terms with annotated genes: congenital hypothyroidism (41); Bamforth-Lazarus syndrome (1); IGSF1 deficiency syndrome (1); thyroid hormone resistance syndrome (3); Johanson-Blizzard syndrome (1)
Evidence codes: IEA electronic annotation

Associated genes (104):
- Adrb2 (adrenergic receptor, beta 2): marker via orthology, IEA based on Adrb2 (Rno)
- Alad (aminolevulinate, delta-, dehydratase): marker via orthology, IEA based on Alad (Rno)
- Anxa1 (annexin A1): marker via orthology, IEA based on Anxa1 (Rno)
- Anxa2 (annexin A2): marker via orthology, IEA based on Anxa2 (Rno)
- Anxa5 (annexin A5): marker via orthology, IEA based on Anxa5 (Rno)
- Apoa5 (apolipoprotein A-V): marker via orthology, IEA based on Apoa5 (Rno)
- Apoc3 (apolipoprotein C-III): implicated via orthology, IEA based on Apoc3 (Rno)
- Apoe (apolipoprotein E): marker via orthology, IEA based on Apoe (Rno)
- App (amyloid beta precursor protein): marker via orthology, IEA based on App (Rno)
- Aqp3 (aquaporin 3): marker via orthology, IEA based on Aqp3 (Rno)
- Arsa (arylsulfatase A): implicated via orthology, IEA based on Arsa (Rno)
- Atp2a2 (ATPase, Ca++ transporting, cardiac muscle, slow twitch 2): marker via orthology, IEA based on Atp2a2 (Rno)
- Atp5po (ATP synthase peripheral stalk subunit OSCP): marker via orthology, IEA based on Atp5po (Rno)
- Bad (BCL2-associated agonist of cell death): marker via orthology, IEA based on Bad (Rno)
- Bdnf (brain derived neurotrophic factor): marker via orthology, IEA based on Bdnf (Rno)
- Cat (catalase): marker via orthology, IEA based on Cat (Rno)
- Cav1 (caveolin 1, caveolae protein): marker via orthology, IEA based on Cav1 (Rno)
- Cdk5r1 (cyclin dependent kinase 5, regulatory subunit 1): marker via orthology, IEA based on Cdk5r1 (Rno)
- Col1a2 (collagen, type I, alpha 2): marker via orthology, IEA based on Col1a2 (Rno)
- Col2a1 (collagen, type II, alpha 1): implicated via orthology, IEA based on Col2a1 (Rno)
- Cs (citrate synthase): implicated via orthology, IEA based on Cs (Rno)
- Csl (citrate synthase like): implicated via orthology, IEA based on Cs (Rno)
- Cyp19a1 (cytochrome P450, family 19, subfamily a, polypeptide 1): marker via orthology, IEA based on Cyp19a1 (Rno)
- Dcx (doublecortin): marker via orthology, IEA based on Dcx (Rno)
- Dio2 (deiodinase, iodothyronine, type II): implicated via orthology, IEA based on dio2 (Dre)
- Dpysl2 (dihydropyrimidinase-like 2): marker via orthology, IEA based on Dpysl2 (Rno)
- Duox1 (dual oxidase 1): implicated via orthology, IEA based on duox (Dre)
- Duox2 (dual oxidase 2): implicated via orthology, IEA based on duox (Dre)
- Elavl4 (ELAV like RNA binding protein 4): marker via orthology, IEA based on Elavl4 (Rno)
- Entpd1 (ectonucleoside triphosphate diphosphohydrolase 1): marker via orthology, IEA based on Entpd1 (Rno)
- F7 (coagulation factor VII): marker via orthology, IEA based on F7 (Rno)
- Foxp3 (forkhead box P3): marker via orthology, IEA based on Foxp3 (Rno)
- Gip (gastric inhibitory polypeptide): marker via orthology, IEA based on Gip (Rno)
- Gpx1 (glutathione peroxidase 1): implicated via orthology, IEA based on Gpx1 (Rno)
- Grk3 (G protein-coupled receptor kinase 3): marker via orthology, IEA based on Grk3 (Rno)
- Gsn (gelsolin): marker via orthology, IEA based on Gsn (Rno)
- H2-Ab1 (histocompatibility 2, class II antigen A, beta 1): implicated via orthology, IEA based on HLA-DQB1 (Hsa)
- H2-Eb1 (histocompatibility 2, class II antigen E beta): implicated via orthology, IEA based on HLA-DRB1 (Hsa)
- H2-Eb2 (histocompatibility 2, class II antigen E beta2): implicated via orthology, IEA based on HLA-DRB1 (Hsa)
- Hsd3b1 (hydroxy-delta-5-steroid dehydrogenase, 3 beta- and steroid delta-isomerase 1): marker via orthology, IEA based on Hsd3b1 (Rno)
- Ifng (interferon gamma): marker via orthology, IEA based on Ifng (Rno)
- Igf1 (insulin-like growth factor 1): marker via orthology, IEA based on Igf1 (Rno)
- Igfbp2 (insulin-like growth factor binding protein 2): marker via orthology, IEA based on Igfbp2 (Rno)
- Il10 (interleukin 10): marker via orthology, IEA based on Il10 (Rno)
- Il4 (interleukin 4): marker via orthology, IEA based on Il4 (Rno)
- Kmt2d (lysine (K)-specific methyltransferase 2D): implicated via orthology, IEA based on KMT2D (Hsa)
- L1cam (L1 cell adhesion molecule): marker via orthology, IEA based on L1cam (Rno)
- Lipc (lipase C, hepatic type): implicated via orthology, IEA based on Lipc (Rno)
- Map1a (microtubule-associated protein 1 A): marker via orthology, IEA based on Map1a (Rno)
- Map1b (microtubule-associated protein 1B): marker via orthology, IEA based on Map1b (Rno)
- Mapt (microtubule-associated protein tau): marker via orthology, IEA based on Mapt (Rno)
- Mb (myoglobin): marker via orthology, IEA based on Mb (Rno)
- Mbp (myelin basic protein): marker via orthology, IEA based on Mbp (Rno)
- Mobp (myelin-associated oligodendrocytic basic protein): marker via orthology, IEA based on Mobp (Rno)
- Mstn (myostatin): marker via orthology, IEA based on Mstn (Rno)
- mt-Nd3 (NADH dehydrogenase 3, mitochondrial): marker via orthology, IEA based on Mt-nd3 (Rno)
- Mt3 (metallothionein 3): marker via orthology, IEA based on Mt3 (Rno)
- Mthfr (methylenetetrahydrofolate reductase): marker via orthology, IEA based on Mthfr (Rno)
- Myh6 (myosin, heavy polypeptide 6, cardiac muscle, alpha): marker via orthology, IEA based on Myh6 (Rno)
- Myh7 (myosin, heavy polypeptide 7, cardiac muscle, beta): marker via orthology, IEA based on Myh7 (Rno)
- Ncam1 (neural cell adhesion molecule 1): marker via orthology, IEA based on Ncam1 (Rno)
- Ncoa1 (nuclear receptor coactivator 1): marker via orthology, IEA based on Ncoa1 (Rno)
- Ncor1 (nuclear receptor co-repressor 1): marker via orthology, IEA based on Ncor1 (Rno)
- Nefh (neurofilament, heavy polypeptide): marker via orthology, IEA based on Nefh (Rno)
- Nefl (neurofilament, light polypeptide): marker via orthology, IEA based on Nefl (Rno)
- Nefm (neurofilament, medium polypeptide): marker via orthology, IEA based on Nefm (Rno)
- Ngf (nerve growth factor): marker via orthology, IEA based on Ngf (Rno)
- Nos2 (nitric oxide synthase 2, inducible): marker via orthology, IEA based on Nos2 (Rno)
- Nos3 (nitric oxide synthase 3, endothelial cell): marker via orthology, IEA based on Nos3 (Rno)
- Npy (neuropeptide Y): marker via orthology, IEA based on Npy (Rno)
- Nr1d1 (nuclear receptor subfamily 1, group D, member 1): marker via orthology, IEA based on Nr1d1 (Rno)
- Nrgn (neurogranin): marker via orthology, IEA based on Nrgn (Rno)
- Otof (otoferlin): marker via orthology, IEA based on Otof (Rno)
- Pam (peptidylglycine alpha-amidating monooxygenase): marker via orthology, IEA based on Pam (Rno)
- Pcna (proliferating cell nuclear antigen): marker via orthology, IEA based on Pcna (Rno)
- Pcsk1 (proprotein convertase subtilisin/kexin type 1): marker via orthology, IEA based on Pcsk1 (Rno)
- Phka1 (phosphorylase kinase alpha 1): implicated via orthology, IEA based on Phka1 (Rno)
- Pitx2 (paired-like homeodomain transcription factor 2): marker via orthology, IEA based on Pitx2 (Rno)
- Plod1 (procollagen-lysine, 2-oxoglutarate 5-dioxygenase 1): marker via orthology, IEA based on Plod1 (Rno)
- Plod2 (procollagen lysine, 2-oxoglutarate 5-dioxygenase 2): marker via orthology, IEA based on Plod2 (Rno)
- Plod3 (procollagen-lysine, 2-oxoglutarate 5-dioxygenase 3): marker via orthology, IEA based on Plod3 (Rno)
- Pnpla3 (patatin-like phospholipase domain containing 3): marker via orthology, IEA based on Pnpla3 (Rno)
- Pomc (pro-opiomelanocortin-alpha): marker via orthology, IEA based on Pomc (Rno)
- Ptpn22 (protein tyrosine phosphatase, non-receptor type 22 (lymphoid)): implicated via orthology, IEA based on PTPN22 (Hsa)
- Reln (reelin): marker via orthology, IEA based on Reln (Rno)
- Serpina7 (serine (or cysteine) peptidase inhibitor, clade A (alpha-1 antiproteinase, antitrypsin), member 7): marker via orthology, IEA based on Serpina7 (Rno)
- Shh (sonic hedgehog signaling molecule): marker via orthology, IEA based on Shh (Rno)
- Slc26a5 (solute carrier family 26, member 5): marker via orthology, IEA based on Slc26a5 (Rno)
- Slc2a1 (solute carrier family 2 (facilitated glucose transporter), member 1): marker via orthology, IEA based on Slc2a1 (Rno)
- Slc34a1 (solute carrier family 34 (sodium phosphate), member 1): marker via orthology, IEA based on Slc34a1 (Rno)
- Slc9a1 (solute carrier family 9 (sodium/hydrogen exchanger), member 1): marker via orthology, IEA based on Slc9a1 (Rno)
- Sod1 (superoxide dismutase 1, soluble): implicated via orthology, IEA based on Sod1 (Rno)
- Sod2 (superoxide dismutase 2, mitochondrial): marker via orthology, IEA based on Sod2 (Rno)
- Srd5a1 (steroid 5 alpha-reductase 1): marker via orthology, IEA based on Srd5a1 (Rno)
- Star (steroidogenic acute regulatory protein): marker via orthology, IEA based on Star (Rno)
- Tg (thyroglobulin): implicated via orthology, IEA based on Tg (Rno)
- Thbd (thrombomodulin): marker via orthology, IEA based on THBD (Hsa)
- Thra (thyroid hormone receptor alpha): implicated via orthology, IEA based on thraa (Dre)
- Tomm70a (translocase of outer mitochondrial membrane 70A): marker via orthology, IEA based on Tomm70 (Rno)
- Trh (thyrotropin releasing hormone): marker via orthology, IEA based on Trh (Rno) | implicated via orthology, IEA based on TRH (Hsa)
- Tshb (thyroid stimulating hormone, beta subunit): implicated via orthology, IEA based on TSHB (Hsa)
- Ucp2 (uncoupling protein 2 (mitochondrial, proton carrier)): marker via orthology, IEA based on Ucp2 (Rno)
- Ucp3 (uncoupling protein 3 (mitochondrial, proton carrier)): marker via orthology, IEA based on Ucp3 (Rno)
- Wnt3a (WNT family member 3A): marker via orthology, IEA based on Wnt3a (Rno)

Further genes annotated to more specific terms (35):
- Glis3 (GLIS family zinc finger 3)
- Trhr (thyrotropin releasing hormone receptor)
- Tpo (thyroid peroxidase)
- Slc5a5 (solute carrier family 5 (sodium iodide symporter), member 5)
- Runx2 (runt related transcription factor 2)
- Egr1 (early growth response 1)
- Ppargc1a (peroxisome proliferative activated receptor, gamma, coactivator 1 alpha)
- Tshr (thyroid stimulating hormone receptor)
- Foxi1 (forkhead box I1)
- Kat6b (K(lysine) acetyltransferase 6B)
- Foxe1 (forkhead box E1)
- G6pdx (glucose-6-phosphate dehydrogenase X-linked)
- Slc26a7 (solute carrier family 26, member 7)
- Ezh2 (enhancer of zeste 2 polycomb repressive complex 2 subunit)
- Thrb (thyroid hormone receptor beta)
- Gh (growth hormone)
- Inhbb (inhibin beta-B)
- Duoxa2 (dual oxidase maturation factor 2)
- Bglap (bone gamma carboxyglutamate protein)
- Irs4 (insulin receptor substrate 4)
- Iyd (iodotyrosine deiodinase)
- Ngfr (nerve growth factor receptor (TNFR superfamily, member 16))
- Arpc5 (actin related protein 2/3 complex, subunit 5)
- Atp5pd (ATP synthase peripheral stalk subunit d)
- Bglap3 (bone gamma-carboxyglutamate protein 3)
- Nkx2-5 (NK2 homeobox 5)
- Slc26a4 (solute carrier family 26, member 4)
- Fos (Fos proto-oncogene, AP-1 transcription factor subunit)
- Bglap2 (bone gamma-carboxyglutamate protein 2)
- Igsf1 (immunoglobulin superfamily, member 1)
- Ghr (growth hormone receptor)
- Pax8 (paired box 8)
- G6pd2 (glucose-6-phosphate dehydrogenase 2)
- Tbl1x (transducin beta like 1 X-linked)
- Ubr1 (ubiquitin protein ligase E3 component n-recognin 1)
